B Cell Bone Marrow Mouse
Mus musculus, Enrichr library CellMarker 2024

Set type: marker genes of a cell type
Resource: http://bio-bigdata.hrbmu.edu.cn/CellMarker/

Genes (13):
- Cd19 (CD19 antigen)
- Ptprc (protein tyrosine phosphatase receptor type C)
- Ly6d (lymphocyte antigen 6 family member D)
- Vpreb3 (V-set pre-B cell surrogate light chain 3)
- Vpreb1a (V-set pre-B cell surrogate light chain 1A)
- Cd40 (CD40 antigen)
- Fcer1g (Fc receptor, IgE, high affinity I, gamma polypeptide)
- Cr2 (complement receptor 2)
- Blnk (B cell linker)
- Fcrla (Fc receptor-like A)
- Cd79a (CD79A antigen (immunoglobulin-associated alpha))
- Ebf1 (early B cell factor 1)
- Pax5 (paired box 5)
